# Cleft ala nasi

Organism: Homo sapiens
Source: Human Phenotype Ontology gene annotations

The presence of a notch in the margin of the ala nasi.

Genes with this phenotype in their diseases (7):
- ALX4 (ALX homeobox 4): frontonasal dysplasia with alopecia and genital anomaly (OMIM:613451, 1/2)
- PORCN (porcupine O-acyltransferase): focal dermal hypoplasia (OMIM:305600); Focal dermal hypoplasia (ORPHA:2092, occasional)
- MYH3 (myosin heavy chain 3): Freeman-Sheldon syndrome (OMIM:193700, 1/2)
- GRIP1 (glutamate receptor interacting protein 1): Fraser syndrome (ORPHA:2052, occasional)
- FREM2 (FRAS1 related extracellular matrix 2): Fraser syndrome (ORPHA:2052, occasional)
- FRAS1 (Fraser extracellular matrix complex subunit 1): Fraser syndrome (ORPHA:2052, occasional); Fraser syndrome 1 (OMIM:219000)
- FH (fumarate hydratase): Fumaric aciduria (ORPHA:24, occasional)

Identifier: HP:0003191
Synonyms: Ala nasi, cleft; Alar clefts; Cleft nasal alae; Cleft nostril; Notched nasal alae
Parent terms: is a Abnormal morphology of the nasal alae
